ribonucleoside-diphosphate reductase complex
Homo sapiens, Enrichr library Jensen COMPARTMENTS

Set type: proteins located in a subcellular compartment
Resource: http://compartments.jensenlab.org/

Genes (211):
AAMP, ACKR1, ACO1, ACP3, ADA, AHCY, AHCYL1, AKAP4, AKR1B1, ALKBH8, ATM, ATR, BLTP3A, BRCA1, BTG2, C11orf58, C19orf48P, CASP3, CASP8, CCNC, CCNF, CD4, CD79A, CDA, CDC25A,
CDC40, CDK1, CDK3, CDK4, CDKN1A, CHEK1, CHEK2, CIAPIN1, CMBL, CMPK1, COMMD3, CP, CPEB1, CSF1, CYFIP2, CYLC1, DBF4, DCK, DCTD, DDN, DDX1, DECR1, DERA, DGUOK, DHFR,
DHPS, DHRS4, DOHH, DTYMK, DUT, E2F1, EGF, EGFR, EIF5A, ELAVL1, ERCC1, ERCC2, FBXL17, FBXO17, FDXR, FOS, FPGS, GADD45A, GID8, GJB6, GLRX, GLRX2, GLRX3, GLRX5, GRHL1,
GRHPR, GSN-AS1, GSR, GSTM1, H1-5, H2AX, HAPLN1, HOXD13, HRAS, HRNR, HSA-MIR-1285-3P, HSA-MIR-211-5P, HSA-MIR-30D-5P, HUG1, IBA57, INS, INSRR, KAT5, KLHL24, KRAS, LIG1, LORICRIN, MAGEH1, MAPK8IP2, MATR3,
MCM2, MCM7, MIOX, MPLKIP, MPV17, MT-RNR2, MTHFD2, MYBL2, MYC, MYCN, NCALD, NDRG1, NME3, NRDE2, NT5C2, NT5C3A, OASL, ODC1, OVCA2, PATZ1, PHC2, PHC3, PIF1, PIN1, PIPOX,
PNP, PNPT1, POLA1, POLG, PPP1R15A, PRDM10, PRDX5, PRPF19, PRXL2A, RAD51, RALGAPB, RASA1, RBL2, RBSN, REG1B, REV3L, RFX1, RIPK4, RNR2, RNR3, RNR4, RRM1, RRM2, RRM2B, RRP12,
RRP1B, SAMHD1, SCD, SH3TC2, SIPA1, SLC12A2, SLC28A1, SLC29A1, SLC29A2, SLC31A2, SNORA75, SPAG17, STMN4, STRBP, SUCLA2, SUCLG1, TAAR5, TAOK3, TBP, TECRL, TEX35, TF, TFF2, TFRC, TGFA,
TK1, TMEM132D, TNF, TNFRSF11A, TOP1, TOP2A, TP53, TPST2, TPTE, TSEN54, TSLIG1, TUBB3, TWIST1, TWNK, TWSG1, TXN, TXN2, TXNDC17, TXNRD1, TXNRD2, TXNRD3, TYMP, TYMS, U4, U7,
UBR2, UCK1, UCK2, UMPS, UPP1, UPRT, USP10, VPS72, WDHD1, WDTC1, ZNF318
